Phenotype: Abnormality of refraction
Species: Homo sapiens
Database: Human Phenotype Ontology gene annotations
Description: An abnormality in the process of focusing of light by the eye in order to produce a sharp image on the retina.
Identifier: HP:0000539
Parent terms: is a Abnormal eye physiology
Child terms with annotated genes: Astigmatism (237); Hypermetropia (317); Myopia (481); Anisometropia (13)
Further genes annotated only to more specific terms: 723

Genes with this phenotype in their diseases (31):
- ELN (elastin): Williams-Beuren syndrome (OMIM:194050, occasional)
- FOXL2 (forkhead box L2): Blepharophimosis-ptosis-epicanthus inversus syndrome plus (ORPHA:572333, frequent)
- CTSK (cathepsin K): Pycnodysostosis (ORPHA:763, very rare)
- PDE6H (phosphodiesterase 6H): Achromatopsia (ORPHA:49382, very frequent)
- MLXIPL (MLX interacting protein like): Williams-Beuren syndrome (OMIM:194050, occasional)
- COL25A1 (collagen type XXV alpha 1 chain): Congenital fibrosis of extraocular muscles (ORPHA:45358, frequent)
- CREBBP (CREB binding lysine acetyltransferase): Rubinstein-Taybi syndrome due to 16p13.3 microdeletion (ORPHA:353281, occasional)
- GNAT2 (G protein subunit alpha transducin 2): Achromatopsia (ORPHA:49382, very frequent)
- PDE6C (phosphodiesterase 6C): Achromatopsia (ORPHA:49382, very frequent)
- PHOX2A (paired like homeobox 2A): Congenital fibrosis of extraocular muscles (ORPHA:45358, frequent)
- TUBA1A (tubulin alpha 1a): Congenital fibrosis of extraocular muscles (ORPHA:45358, frequent)
- SAG (S-antigen visual arrestin): Oguchi disease (ORPHA:75382, occasional)
- PHIP (PHIP subunit of CUL4-Ring ligase complex): PHIP-related behavioral problems-intellectual disability-obesity-dysmorphic features syndrome (ORPHA:589905, frequent)
- ZEB2 (zinc finger E-box binding homeobox 2): Mowat-Wilson syndrome due to a ZEB2 point mutation (ORPHA:261552, occasional)
- ATF6 (activating transcription factor 6): Achromatopsia (ORPHA:49382, very frequent)
- RLBP1 (retinaldehyde binding protein 1): Bothnia retinal dystrophy (ORPHA:85128, frequent)
- PCYT1A (phosphate cytidylyltransferase 1A, choline): Spondylometaphyseal dysplasia-cone-rod dystrophy syndrome (ORPHA:85167, frequent)
- TYR (tyrosinase): oculocutaneous albinism type 1A (OMIM:203100)
- PAX6 (paired box 6): Autosomal dominant keratitis (ORPHA:2334, frequent)
- MC1R (melanocortin 1 receptor): Oculocutaneous albinism type 2 (ORPHA:79432, frequent)
- WAC (WW domain containing adaptor with coiled-coil): Facial dysmorphism-developmental delay-behavioral abnormalities syndrome due to WAC point mutation (ORPHA:466950, occasional)
- TUBB2B (tubulin beta 2B class IIb): Congenital fibrosis of extraocular muscles (ORPHA:45358, frequent)
- CNGB3 (cyclic nucleotide gated channel subunit beta 3): Achromatopsia (ORPHA:49382, very frequent)
- GRK1 (G protein-coupled receptor kinase 1): Oguchi disease (ORPHA:75382, occasional)
- KIF21A (kinesin family member 21A): Congenital fibrosis of extraocular muscles (ORPHA:45358, frequent)
- MID1 (midline 1): Opitz GBBB syndrome (ORPHA:2745, very rare)
- OCA2 (OCA2 melanosomal transmembrane protein): Oculocutaneous albinism type 2 (ORPHA:79432, frequent)
- FOXP1 (forkhead box P1): FOXP1 Syndrome (ORPHA:391372, frequent)
- RPGR (retinitis pigmentosa GTPase regulator): Achromatopsia (ORPHA:49382, very frequent)
- CNGA3 (cyclic nucleotide gated channel subunit alpha 3): Achromatopsia (ORPHA:49382, very frequent)
- TUBB3 (tubulin beta 3 class III): Congenital fibrosis of extraocular muscles (ORPHA:45358, frequent)
